BBSome
Rattus norvegicus, Gene Ontology annotations

A ciliary protein complex involved in cilium biogenesis. It consists of at least seven Bardet-Biedl syndrome (BBS) proteins and BBIP10. It moves in association with IFT trains through cilia (likely as an IFT-A/B adaptor or cargo), and is required for the integrity of IFT-A and IFT-B.

Identifier: GO:0034464
Synonyms: Bardet-Biedl syndrome complex
Parent terms: is a protein-containing complex; part of cilium
Aspect: cellular component
Evidence codes: IBA biological aspect of ancestor; IEA electronic annotation; ISO sequence orthology

Genes annotated directly (2):
- Bbs2 (Bardet-Biedl syndrome 2): part of, IEA; IBA; ISO
- Bbip1 (BBSome interacting protein 1): part of, IEA; IBA; ISO

Genes annotated directly: part of, IEA; ISO (6):
Bbs4, Ttc8, Bbs9, Bbs1, Bbs5, Bbs7
